Organism: Homo sapiens
Source: Harmonizome dataset DisGeNET Gene-Disease Associations
Set type: disease
Association: gene-disease associations curated from genetic association studies
Measurement: genetic association by data aggregation from genome-wide association and other genetic association studies

Genes (28):
- XPA (XPA, DNA damage recognition and repair factor)
- PRKAA2 (protein kinase AMP-activated catalytic subunit alpha 2)
- LEP (leptin)
- SLC12A3 (solute carrier family 12 member 3)
- ERG (ETS transcription factor ERG)
- PRKAB1 (protein kinase AMP-activated non-catalytic subunit beta 1)
- CEACAM3 (CEA cell adhesion molecule 3)
- MLH1 (mutL homolog 1)
- CEACAM7 (CEA cell adhesion molecule 7)
- PSG2 (pregnancy specific beta-1-glycoprotein 2)
- PKHD1 (PKHD1 ciliary IPT domain containing fibrocystin/polyductin)
- CD44 (CD44 molecule (IN blood group))
- CEACAM5 (CEA cell adhesion molecule 5)
- APC (APC regulator of Wnt signaling pathway)
- FAP (fibroblast activation protein alpha)
- SERPINE1 (serpin family E member 1)
- CD46 (CD46 molecule)
- GCK (glucokinase)
- SMARCB1 (SWI/SNF related BAF chromatin remodeling complex subunit B1)
- KIF3A (kinesin family member 3A)
- RBP4 (retinol binding protein 4)
- DPEP1 (dipeptidase 1)
- PTCH1 (patched 1)
- CTNNB1 (catenin beta 1)
- G6PD (glucose-6-phosphate dehydrogenase)
- PRKAA1 (protein kinase AMP-activated catalytic subunit alpha 1)
- PDXP (pyridoxal phosphatase)
- MAPRE1 (microtubule associated protein RP/EB family member 1)

Gene set: Gardner Syndrome
Gardner syndrome (GS) is a severe form of familial adenomatous polyposis (FAP, see this term) characterized by multiple adenomas in the colon and rectum associated with prominent extracolonic features including osteomas and multiple skin and soft tissue tumors (desmoid tumor; see this term). (Orphanet Rare Disease Ontology, Orphanet_79665)
Link: https://www.disgenet.org/browser/0/1/0/C0017097
